Organism: Homo sapiens
Source: Harmonizome dataset Rummagene Transcription Factor Associations 2026
Set type: transcription factor
Association: gene-transcription factor associations from automated text-mining of biomedical literature
Measurement: association by text-mining

Genes (398):
CHEK1, CA4, OGA, CDK5R1, NR1H2, MAPK1, TBXAS1, HSD11B2, CLK4, AXL, PLA2G2A, GABRA5, HSD3B2, PDE3A, TNKS2, CYP11B2, CDK9, GRK1, SLC28A2, MAOA, ADRA2B, SLC22A12, CYP24A1, FLT3, CYP17A1,
INSR, TTR, ADRA1A, TGFBR1, F7, HSP90AA1, PDE10A, DUSP3, FGR, F3, MMP12, OXTR, TYMS, MERTK, CSNK2A1, TYRO3, MAP2K1, ARG1, CDC25A, GSK3B, AURKA, TIE1, CYP2C9, CACNA2D2, OPRM1,
EGFR, MYLK, ADORA3, AKR1C4, ESR1, CDK2, BCL2, CXCR1, HK2, MAPK14, GRIN2A, HTR2B, ADAM17, CYP2C19, SERPINA6, AKR1C2, VEGFA, SHH, EPHX2, PTGS2, TNF, PLK1, CA3, P2RX3, CACNA2D1,
PYGL, F10, IGF1R, HTR2C, ACHE, CHRM3, PRKCZ, MPG, PRF1, BCHE, MTOR, PKN1, SCN9A, GCGR, PSEN1, PRKCA, PIK3CA, ROS1, JAK3, CCND3, GPR35, DNM1, CLK2, HDAC6, PTGS1,
CA1, ABCG2, AKR1B10, LSS, RIPK2, PTPN11, CYP1B1, CCNE1, CTSL, ITGB2, CYP51A1, NTRK3, POLB, OPRK1, AMY1A, F2, CTSB, GRM2, CA12, PIM1, FAAH, PDE2A, ADORA1, PSENEN, KCNH2,
CCR1, CA9, NR3C2, DAPK1, CSNK1D, RASGRP3, ESRRA, PLA2G1B, AKR1C1, SOAT1, PFKFB3, SHBG, MPO, TAOK1, TRPV1, AVPR2, ABL1, PSEN2, ESR2, TAS2R31, KDR, GRM1, CDK5, NR1H4, ANPEP,
IDH1, SMO, NTRK1, PDE3B, PITRM1, MMP7, RORC, ADORA2B, NR1H3, PARP1, HSD17B14, ABCB1, OPRD1, WEE1, OPRL1, SRD5A2, DGAT1, CDC25B, CES2, RET, RPS6KA3, HTR2A, IL2, MCHR1, PTGES,
MAPT, SLC5A1, MMP13, GRIN1, GABRG2, HK1, LGALS4, HPSE, PGGT1B, FGFR3, MAP4K2, REN, CDK6, CHRM1, FASN, CA13, MAPK8, MST1R, BCL2L1, CACNA1H, ELANE, NTRK2, CYP11B1, HDAC1, ADORA2A,
TYR, CA5A, CNR2, DHFR, CCNA1, PDE5A, UPP1, CYSLTR1, HSD17B2, ROCK1, CCND1, CA6, DRD2, AKR1B1, SYK, RORA, CD38, TACR2, PTK2, CTSD, MAPK9, PRKACA, STAT3, FGFR4, SOAT2,
NUAK1, CDK3, DCTPP1, CCNB2, CYP1A2, MMP3, NOS2, MAPK11, APP, AMPD3, FLT1, LRRK2, MTNR1A, BRAF, ABCC1, HTR1B, NCSTN, HSP90AB1, CFD, PRKCH, TERT, ALPL, CNR1, MDM2, SRC,
EPHA2, TBK1, GABRA3, NEK1, HSD17B1, ADK, FOLH1, APH1B, HDAC2, ADRA2C, TACR1, AURKB, TYMP, XDH, TNKS, TOP1, ADA, CLK1, NQO2, MMP9, ALOX15, NEK2, MMP8, VCP, ZAP70,
FNTB, LGALS3, BMX, FOXO1, AR, ALOX5AP, CYP2D6, FGF2, CYP3A4, ROCK2, HSPA8, GBA2, SLC6A9, SLC5A2, APH1A, ICAM1, DYRK1A, ITGAL, DAO, CYP19A1, SIGMAR1, ADRA2A, PIK3CB, HSD11B1, ALK,
GABRB3, S1PR1, MMP1, GLO1, CCNA2, AGTR2, MET, HIF1A, UGT2B7, PTGER1, NR3C1, HTR6, SLC6A4, SERPINE1, CCND2, CA7, AKR1C3, PTPN2, PDE4B, PGR, PIK3R1, GRK2, SLC29A1, PRCP, TAOK3,
BACE1, PTAFR, KCNA3, TLR9, ALOX12, PTPN1, CAMK2B, CDK4, GABRA1, PRKDC, IKBKE, LCK, GAPDH, ERN1, CRHR1, CFTR, DYRK1B, LGALS8, ADRA1D, CCNB1, AVPR1A, ESRRB, CA2, ALOX5, PNMT,
CA14, SLC10A1, DRD3, MAPK3, GBA1, PIK3CG, MTNR1B, S1PR3, CCNB3, VDR, PTPRS, NOX4, NEK6, SLC6A3, SRD5A1, SLC10A2, AKT1, FGF1, GRIA2, GRK6, NMUR2, DRD4, MAOB, KIT, MMP2,
ALDH2, LNPEP, CMA1, CSF1R, HDAC8, AHR, LYN, SLC6A2, IL6ST, MDM4, CDK8, PIK3CD, NR1I2, DRD1, AKR1A1, FNTA, PDGFRB, MCL1, CDK1, JAK2, LTB4R, CHRM2, PDK1

Set: PMC12451251-BMRI-2025-9283631-s001.xlsx-Target-STAT3_STAT3
Study: PMC12451251
